Organism: Homo sapiens
Source: ChEA3, GTEx co-expression library
Content: the 300 genes whose expression follows the factor's most closely across GTEx samples

Co-expressed genes (300):
CREB3L4, NKX3-1, SLC45A3, FOXA1, ANO7, HOXB13, KLK4, TTC6, KLK2, KLKP1, CHRNA2, MLPH, ACP3, LINC01926, RDH11, TMPRSS2, ZNF761, SLC30A4, AZGP1, KLK3, POTEH, POTEG, LMAN1L, TPM3P9, PCAT18,
STEAP2, POTEM, PRAC1, CPLX3, HOXA11-AS, LINC01297, ARFIP2, GCNT2, LRRC26, NEFH, ZNF613, TRPM8, TUSC8, LSAMP-AS1, PRAC2, PCAT4, ZNF827, NCAPD3, CBR3-AS1, RLN1, KCNN4, CANT1, SOCS2-AS1, AMD1, C19orf48P,
TMEM141, CRACR2A, ELK4, CPNE4, CRACR2B, RHPN2, XBP1, FAAH, NANS, PAK1IP1, OR51E2, FOLH1, TTC39A-AS1, RAB6D, CBFA2T2, PNPLA7, ALOX15B, RCAN3, SERHL, PCGEM1, SLC44A4, CYP4F30P, ARHGEF38, TCN1, SGSM3,
GALNT7, DUXAP8, ZNF350, ARHGEF38-IT1, C9orf152, C6orf58, CFAP69, TRPV6, NEDD4L, TRPM4, ARHGAP8, GLYATL2, GALNT6, BIK, ELAPOR1, CORO1B, BPIFB2, TMEM63A, FBXL8, HMG20B, PART1, SORD, ZG16B, ALDH1A3, PRIM2,
PIP, RABEP2, WNK4, CREB3L1, PAK4, CDC42EP5, DMXL1, LHFPL7, MESP1, NPY, SLITRK6, MUC5B, CCL28, AP1B1P1, SLC39A6, KRTCAP3, ARRDC1, CRISP3, TMCO4, TMC4, NLRP8, GOLM1, MUC7, ZNF587, TM9SF3,
STYK1, NUMA1, PICK1, LINC02297, CYB561, LYZ, RASEF, AGR2, GLB1L2, ZKSCAN1, LINC01213, GLB1L3, TPD52, MON1B, RFPL2, SPINT1-AS1, GRHL2, SYNE4, BAIAP2L1, GALNT4, ELF5, ABHD11, LINC01659, USP43, PMEPA1,
NPDC1, OVOL2, CENPX, ZNF552, ZNF789, TMED3, RPLP0P2, C8orf82, SMIM31, SH3BP4, TOX3, PLPP2, ODAM, AGFG2, PI15, PRDM8, ARLNC1, SLC15A2, GOLGB1, FZD10-AS1, LPO, FAM111A, MIR200CHG, TENT5A, NAAA,
SMIM22, KRT19, GATA2, SP8, KCNH6, FAM3D, ZNF875, EHF, PCOTH, ACSL3, PLPP5, PAGE4, TRIM68, SLPI, ATP2C2, RAB6C-AS1, HMGXB3, TM4SF1-AS1, CCDC125, SEC16A, EBF4, TMEM87A, LINC00161, DNASE2B, PCAT29,
RFPL1, SLC22A23, ERN2, HERPUD1, TRAF4, RAB27B, ABCC4, PDE11A, PROM1, ATP2C2-AS1, TRPV4, CPA6, TMC5, ENTPD6, SYTL1, LINC02171, TSTD1, MIA3, PRSS8, CHST9, NHSL3, PATZ1, ARSD, RNASE8, FUT2,
FBN3, ATP6V1G1, HOXA13, STATH, LRRC31, SNORA41B, CHD3, LRRC75B, RBM47, SERINC2, EFCAB12, GALNT3, NBL1, TFCP2L1, DUS1L, SSH3, CHRM1, LINC01748, SYT7, NLRP13, PDXDC1, LINC00397, DOP1B, POTEJ, CDH26,
NAALADL2, GAPLINC, SLC35A1, NSUN5P1, ARHGEF16, ERGIC1, CFAP44, ANAPC2, FAM174B, POU5F1B, GALE, SACK1E, TNFSF15, PTPRF, AFF3, CCDC160, TMEM59, ELF3, AP1M2, OLMALINC, DPP4, COPG1, SCUBE2, KRT18, EXOC7,
TMEM87B, CD46, SLC35A3, TBX3, BACE2, SOCS2, SLC37A1, GAK, ZNF813, UPK3A, SNORD88A, SPINK14, PRH1, SVOPL, SLC35H1, MOGS, POTEE, B3GNT3, FLNB, NEIL1, ATP2C1, LRATD2, RASSF7, LRRC14, TSPAN1

Transcription factor: SPDEF (SAM pointed domain containing ETS transcription factor)
